# glucosamine-6-phosphate deaminase activity

Organism: Sus scrofa
Source: Gene Ontology annotations
Aspect: molecular function
Evidence codes: IBA biological aspect of ancestor; IEA electronic annotation

Catalysis of the reaction: D-glucosamine 6-phosphate + H2O = beta-D-fructose 6-phosphate + NH4.

Genes annotated directly (2):
- GNPDA1 (glucosamine-6-phosphate deaminase 1): enables, IEA; IBA
- GNPDA2 (glucosamine-6-phosphate deaminase 2): enables, IEA; IBA

Identifier: GO:0004342
Parent terms: is a deaminase activity
